# Nodule

Organism: Homo sapiens
Source: Harmonizome dataset DisGeNET Gene-Phenotype Associations
Set type: phenotype
Association: gene-phenotype associations curated from genetic association studies
Measurement: genetic association by data aggregation from genome-wide association and other genetic association studies

Genes (259):
GLB1, IL22, MMP2, MAPK3, HMGXB3, PLAG1, POMC, GDF2, ALPP, GGTLC3, SLC2A1, PLG, SOST, SPOP, EZH2, CTTN, MVD, MITF, ALPK2, SEMA3A, BGLAP, DSPP, HCAR3, TP53, PDLIM3,
MAGEA1, FGFR1, COX8A, PITX1, TGFBI, REN, SLPI, SRGN, EZH1, ALPL, GPI, CXCL8, AGO1, GAST, FGFR2, TNF, GLRX, IGFBP3, GYS2, FERMT2, RET, TKTL1, GGT1, SNRPF, CALD1,
SOX9, ATP1A1, SQSTM1, DSN1, ARFGEF3, MME, IL17A, KLRG1, SMUG1, C5AR1, NBN, FAH, CTSD, MCF2L, CYP11B2, SLC39A3, BDNF, IFNA2, CCDC6, FASLG, ALK, TNC, EIF1AX, ATN1, EPCAM,
CDH11, KRT19, ANGPTL2, AICDA, PRB3, EML4, IL6, ATRNL1, PGR, TSHR, SLC26A4, LOXL1, APC, LTBP3, PGPEP1, ACTR2, MS4A1, LOX, NAT10, SIAE, AURKA, NOTCH1, ADCY6, FTCD, CCL27,
TGFB1, PLAAT3, TLR2, APOA1, EGF, NCOA4, ANGPTL1, SFN, ABCC1, CR2, KLK3, S100A1, CEBPA, CHGA, ZNF148, PLXNA2, PTH, ASRGL1, CDR2, CA1, PSAT1, MAD2L1, TIMM8A, GCG, CAD,
DES, TSC2, MT-CO1, ESR1, GGH, GRP, S100B, PTCH1, PPARGC1A, AKR1B10, STRA6, MSX1, EPHB2, ANO1, PRDX2, TPO, BMP2, ACR, VIM, NCR3LG1, KHDRBS1, MMP1, KIT, ATF1, WDR5,
LOXL3, FN1, GATA4, TNFRSF11B, BMP6, TERT, DMP1, LAMC3, NEK2, CTNNB1, TIMP1, CYP19A1, SPP1, BGN, SLC5A5, NPEPPS, BRAF, CALCA, ERG, CCR2, VEGFA, TNFRSF8, CHD1L, CTSB, GUSB,
ANTXR2, MYCN, PROS1, AQP1, DKK3, CFLAR, TG, RPS27, AFP, F2, CDKN2A, KCNJ5, ITGAM, KRAS, AXL, NRAS, BCL2, SLC17A5, AR, GOT2, ZNF35, CYP27A1, PHF20, LEP, MTRR,
CD34, CD79A, WAS, MLANA, COL1A1, NCAM1, CD68, METRNL, NAPSA, MXI1, LGALS3, GSTP1, IBSP, BCL6, MAP3K4, ACTB, TIE1, SYNJ2BP, JAG1, CD44, CDH1, ATF4, NARS1, DDOST, RUNX2,
MMP3, TH, DST, WNT5A, CACNA1D, SFRP1, ARSA, HTRA1, EGFR, GDF5, F13A1, PROM1, KRT20, MAPK1, SPINK1, BAP1, SP7, SFTPA1, CEACAM5, FAM50A, COMP, ALB, FOLH1, SPNS1, TSC22D3,
TXN, FANCA, MSTN, TNFSF11, NIN, RB1CC1, ITIH5, ITGB2, DPT

Link: https://www.disgenet.org/browser/0/1/0/C0028259
